Organism: Homo sapiens
Source: miEAA, MNDR precursor

microRNAs (6):
hsa-mir-133a-1 hsa-mir-92b hsa-mir-182 hsa-mir-126 hsa-mir-499a hsa-mir-140

microRNA set: Arteriosclerosis obliterans
